Organism: Homo sapiens
Source: Harmonizome dataset Pathway Commons Protein-Protein Interactions
Set type: interacting protein
Association: protein-protein associations from low-throughput or high-throughput protein-protein interaction data
Measurement: association by data aggregation

Genes (11):
PPP2CA NRF1 HNF4A PPP2R5B NRIP2 TAF1 SKP1 SKP2 PPP2R5C PTPA UBC

Gene set: CCNG2
cyclin G2. The eukaryotic cell cycle is governed by cyclin-dependent protein kinases (CDKs) whose activities are regulated by cyclins and CDK inhibitors. The 8 species of cyclins reported in mammals, cyclins A through H, share a conserved amino acid sequence of about 90 residues called the cyclin box. The amino acid sequence of cyclin G is well conserved among mammals. The nucleotide sequence of cyclin G1 and cyclin G2 are 53% identical. Unlike cyclin G1, cyclin G2 contains a C-terminal PEST protein destabilization motif, suggesting that cyclin G2 expression is tightly regulated through the cell cycle. [provided by RefSeq, Jul 2008] (NCBI Entrez Gene Database, 901)
Link: http://www.ncbi.nlm.nih.gov/gene/901
